GO term: hydrolase activity, hydrolyzing O-glycosyl compounds
Species: Sus scrofa
Database: Gene Ontology annotations
Description: Catalysis of the hydrolysis of any O-glycosyl bond.
Identifier: GO:0004553
Synonyms: O-glucosyl hydrolase activity
Parent terms: is a hydrolase activity, acting on glycosyl bonds
Child terms with annotated genes: lactase activity (2); lysozyme activity (11); beta-fructofuranosidase activity (1); chitinase activity (4); poly(ADP-ribose) glycohydrolase activity (2); mannosidase activity (16); galactosidase activity (9); glucosidase activity (15); trehalase activity (1); fucosidase activity (2); hexosaminidase activity (15); amylase activity (5); alpha-sialidase activity (4); glycosylceramidase activity (5); heparanase activity (1); mannosyl-glycoprotein endo-beta-N-acetylglucosaminidase activity (1); alpha-L-arabinofuranosidase activity (2); glucuronidase activity (2); xylanase activity (1); [protein]-3-O-(N-acetyl-D-glucosaminyl)-L-serine/L-threonine O-N-acetyl-alpha-D-glucosaminase activity (1)
Aspect: molecular function
Evidence codes: IBA biological aspect of ancestor; IEA electronic annotation

Genes annotated directly (1):
- ABHD10 (abhydrolase domain containing 10, depalmitoylase): enables, IBA; IEA

Genes annotated directly: enables, IEA (34):
HEXA, GANAB, LOC100625807, KLB, IDUA, GBA3, GBE1, GAA, GLB1L, MGAM2, CHIT1, GANC, GBA2, GLB1, CTBS, GLB1L2, CHIA, I3LVS2, ADPRS, HEXB, GUSB, SI, GNE, MGAM, LOC100625897,
MANBA, A0A286ZJU7, MYORG, LCTL, NAGA, HEXD, KL, GLA, GLB1L3

Further genes annotated to more specific terms (60):
- EDEM2 (ER degradation enhancing alpha-mannosidase like protein 2)
- HYAL2 (hyaluronidase 2)
- NEU4 (neuraminidase 4)
- GBA1 (glucosylceramidase beta 1)
- P12069
- SPAM1 (sperm adhesion molecule 1)
- OTOG (otogelin)
- LOC110258046
- MAN1C1 (mannosidase alpha class 1C member 1)
- LYZ (lysozyme)
- LOC110258087 (endoplasmic reticulum mannosyl-oligosaccharide 1,2-alpha-mannosidase)
- LALBA (lactalbumin alpha)
- MOGS (mannosyl-oligosaccharide glucosidase)
- EDEM1 (ER degradation enhancing alpha-mannosidase like protein 1)
- HYAL1 (hyaluronidase 1)
- PGGHG (protein-glucosylgalactosylhydroxylysine glucosidase)
- AMY2 (amylase, alpha 2B (pancreatic))
- MANEA (mannosidase endo-alpha)
- MAN2A1 (mannosidase alpha class 2A member 1)
- LYZL4 (lysozyme like 4)
- HPSE (heparanase)
- LOC100523177 (lysozyme g-like protein 2)
- GALC (galactosylceramidase)
- FUCA2 (alpha-L-fucosidase 2)
- ENGASE (endo-beta-N-acetylglucosaminidase)
- MAN1A1 (mannosidase alpha class 1A member 1)
- MAN1A2 (mannosidase alpha class 1A member 2)
- MAN2B1 (mannosidase alpha class 2B member 1)
- MAN2A2 (mannosidase alpha class 2A member 2)
- PARG (poly(ADP-ribose) glycohydrolase)
- MANEAL (mannosidase endo-alpha like)
- A0A287AWZ4
- CEMIP2 (cell migration inducing hyaluronidase 2)
- NEU2 (neuraminidase 2)
- LYZL6 (lysozyme like 6)
- I3LSA5
- SPACA3 (sperm acrosome associated 3)
- GM2A (ganglioside GM2 activator)
- CEMIP (cell migration inducing hyaluronidase 1)
- OTOGL (otogelin like)
- MAN1B1 (mannosidase alpha class 1B member 1)
- MAN2C1 (mannosidase alpha class 2C member 1)
- OVGP1 (oviductal glycoprotein 1)
- HYAL4 (hyaluronidase 4)
- I3LLP2
- MAN2B2 (mannosidase alpha class 2B member 2)
- TREH (trehalase)
- SPACA5 (sperm acrosome associated 5)
- FUCA1 (alpha-L-fucosidase 1)
- CPSF6 (cleavage and polyadenylation specific factor 6)
- LOC100153854 (pancreatic alpha-amylase)
- P12067
- NEU3 (neuraminidase 3)
- NEU1 (neuraminidase 1)
- OGA (O-GlcNAcase)
- EDEM3 (ER degradation enhancing alpha-mannosidase like protein 3)
- NAGLU (N-acetyl-alpha-glucosaminidase)
- HPX (hemopexin)
- AGL (amylo-alpha-1, 6-glucosidase, 4-alpha-glucanotransferase)
- HYAL3 (hyaluronidase 3)
